Organism: Homo sapiens
Source: Harmonizome dataset HMDB Metabolites of Enzymes
Set type: metabolite
Association: protein-metabolite associations by manual literature curation
Measurement: association by literature curation

Genes (9):
ABCB1 CYP11A1 CYP19A1 CYP1A1 CYP1A2 CYP2A6 CYP2E1 CYP3A4 ESR1

Set: Clomifene
Link: http://www.hmdb.ca/metabolites/HMDB15020
